Organism: Caenorhabditis elegans
Source: WormBase anatomy annotations

Genes expressed here (3):
- anmt-2 (Nicotinamide N-methyltransferase): WBPaper00005281
- elt-6 (Transcription factor elt-6): WBPaper00004833
- egl-18 (Putative transcription factor egl-18): WBPaper00004833

Genes expressed here: WBPaper00040986 (6):
- ceh-41 (Homeobox domain-containing protein)
- lin-26 (Transcription factor lin-26)
- madf-10 (MADF domain-containing protein)
- myrf-2 (Myelin regulatory factor homolog 2, N-terminal)
- pal-1 (Homeobox protein pal-1)
- R144.3 (C2H2-type domain-containing protein)

Structure: MSpaaapp
embryonic cell
Identifier: WBbt:0006468
Parent terms: is a embryonic cell
